Organism: Homo sapiens
Source: miEAA, miRPathDB GO Biological process mature

microRNAs (1):
- hsa-miR-125a-5p

microRNA set: regulation of sensory perception of pain
